Disease: sarcosinemia
Species: Drosophila melanogaster
Database: Alliance of Genome Resources disease annotations
Description: An amino acid metabolic disorder characterized by increased concentrations of sarcosine in plasma and urine that has material basis in homozygous or compound heterozygous mutation in the SARDH gene on chromosome 9q34.2.
Identifier: DOID:0112307
Synonyms: deficiency of sarcosin dehydrogenase complex; deficiency of sarcosine dehydrogenase complex; demethylation defect of N-methylglycine; hypersarcosinemia; SARCOS; SARCOSINE DEHYDROGENASE COMPLEX DEFICIENCY
Parent terms: is a autosomal recessive disease; is a mitochondrial metabolism disease; is a amino acid metabolic disorder
Evidence codes: IEA electronic annotation

Associated genes (1):
- Sardh (Sarcosine dehydrogenase): implicated via orthology, IEA based on SARDH (Hsa)
